Organism: Macaca mulatta
Source: Gene Ontology annotations
Aspect: molecular function
Evidence codes: IEA electronic annotation

Genes annotated directly (1):
- PTCH1 (patched 1): enables, IEA

Further genes annotated to more specific terms (51):
PLSCR4, CDC50B, PLSCR1, ABCA1, ABCA7, PITPNA, ANO4, ATP8B3, PITPNB, PLSCR2, LOC100425888, ATP10A, ATG9A, RFT1, ABCB4, PITPNM1, ABCB1, ATP9A, ATP8B4, ATP8B1, ATP11B, ATP8B2, ABCA3, TMEM41B, ATP8A2,
ATP10B, VDAC2, ATP11A, ATP10D, VMP1, XKR8, ABCG1, ATP8A1, ANO3, CDC50A, ABCA2, ATP11C, ATG9B, ABCA4, PLSCR5, ANO6, SERINC5, CLPTM1L, SERINC3, LOC715778, TMEM63B, PLSCR3, ANO7, PCTP, ATP9B,
PITPNM2

GO term: intramembrane lipid carrier activity
Enables the transport of a lipid from a region of a membrane to a different region on the same membrane.
Identifier: GO:0140303
Parent terms: is a transporter activity; is a lipid carrier activity
Child terms with annotated genes: phosphatidylcholine intramembrane carrier activity (15); phospholipid scramblase activity (21); sphingolipid intramembrane carrier activity (5); ATPase-coupled intramembrane lipid carrier activity (25)
